intersegmental vessel (part 1 of 2)
Danio rerio, ZFIN single-gene phenotypes, by affected structure or process

Blood vessels that connect the dorsal aorta or the posterior cardinal vein and the dorsal longitudinal anastomotic vessel. They run along the vertical myotomal boundaries.  At early stages these vessels don't have venous or arterial markers.

Identifier: ZFA:0001285
Synonyms: intersegmental vessels; intersomitic vessels; segmental vessel
Parent terms: is a anatomical entity; is a blood vessel; part of trunk vasculature; part of post-vent vasculature
Child terms with annotated genes: intersegmental vein (40); intersegmental artery (23)
Aspect: zebrafish anatomy

Genes whose perturbation gives this phenotype (339):
- ackr3b: (morphology) WT + MO1-ackr3b + MO2-ackr3b ZDB-PUB-071001-17; (misrouted) s843Tg + MO9-ackr3b ZDB-PUB-190604-15; (endothelial tip cell decreased amount) AB + MO9-ackr3b ZDB-PUB-190604-15; 2 more
- acta2: (decreased length) y1Tg + MO2-acta2 ZDB-PUB-211206-6; (decreased amount) y1Tg + MO2-acta2 ZDB-PUB-211206-6; (decreased length) y1Tg + MO3-acta2 ZDB-PUB-211206-6; 1 more
- adamts18: (angiogenesis decreased occurrence) y1Tg + MO1-adamts18 ZDB-PUB-191114-1; (decreased thickness) y1Tg + MO1-adamts18 ZDB-PUB-191114-1; (decreased amount) y1Tg + MO1-adamts18 ZDB-PUB-191114-1
- adgrg6: (morphology) y1Tg + MO1-adgrg6 ZDB-PUB-140914-1; (has fewer parts of type blood vessel endothelial cell) y7Tg + MO1-adgrg6 ZDB-PUB-140914-1
- adgrl2a: (increased permeability) adgrl2a<uto63/uto63>; s843Tg (AB) ZDB-PUB-210929-30; (endothelial cell increased distribution) adgrl2a<uto63/uto63>; ia49Tg; s843Tg (AB) ZDB-PUB-210929-30; (endothelial cell decreased distribution) adgrl2a<uto63/uto63>; s843Tg (AB) ZDB-PUB-210929-30; 1 more
- adtrp1: (morphology) y1Tg + MO4-adtrp1 ZDB-PUB-181221-11; (morphology) y1Tg + MO3-adtrp1 + MO4-tp53 ZDB-PUB-181221-11; (morphology) y1Tg + MO4-adtrp1 + MO4-tp53 ZDB-PUB-181221-11
- aggf1: (morphology) la116Tg + MO2-aggf1 ZDB-PUB-121206-18; (morphology) la116Tg + MO1-aggf1 ZDB-PUB-121206-18; (aplastic) AB + CRISPR2-aggf1 ZDB-PUB-250305-9; 1 more
- ahr2: (decreased amount) ahr2<hu3335/hu3335> ZDB-PUB-170818-4
- aldh3a1: (morphology) aldh3a1<zf3260/zf3260>; y1Tg ZDB-PUB-201002-181
- alox5ap: (decreased functionality) WT + MO1-alox5ap + MO2-alox5ap ZDB-PUB-090429-4
- ambra1a: (morphology) WT + MO2-ambra1a ZDB-PUB-130201-15; (morphology) WT + MO1-ambra1a ZDB-PUB-130201-15
- ambra1b: (morphology) WT + MO1-ambra1b ZDB-PUB-130201-15
- amot: (morphology) y1Tg + MO1-amot ZDB-PUB-081001-19; (truncated) y1Tg + MO1-amot ZDB-PUB-070820-14; (decreased length) y1Tg + MO1-amot ZDB-PUB-090716-12; 4 more
- amotl1: (decreased length) y1Tg + MO1-amotl1 ZDB-PUB-090716-12; (blood vessel endothelial cell cellular adhesivity intersegmental vessel blood vessel endothelial cell) y1Tg + MO1-amotl1 ZDB-PUB-090716-12
- amotl2a: (decreased length) y1Tg + MO1-amotl2a ZDB-PUB-111011-1; (blood vessel endothelial cell decreased amount) y7Tg + MO1-amotl2a ZDB-PUB-111011-1
- angpt2b: (truncated) y1Tg + MO3-angpt2b ZDB-PUB-140710-15; (decreased amount) y1Tg + MO3-angpt2b ZDB-PUB-140710-15; (aplastic) y1Tg + MO3-angpt2b ZDB-PUB-140710-15
- ano6: (angiogenesis process quality) zf565Tg + MO2-ano6 ZDB-PUB-141112-7; (malformed) zf565Tg + MO1-ano6 ZDB-PUB-141112-7; (malformed) zf565Tg + MO2-ano6 ZDB-PUB-141112-7; 1 more
- ap1g1: (malformed) sd2Tg; y1Tg + MO2-ap1g1 ZDB-PUB-170405-7
- ap1g2: (malformed) sd2Tg; y1Tg + MO1-ap1g2 ZDB-PUB-170405-7
- apoc2: (angiogenesis delayed) apoc2<sd38/sd38>; y1Tg ZDB-PUB-150606-8
- apoeb: (decreased diameter) apoeb<sih4/sih4> ZDB-PUB-221029-9
- arfgef2: (angiogenesis decreased efficacy) ci5Tg; y7Tg + MO1-arfgef2 ZDB-PUB-190615-11; (angiogenesis decreased efficacy) y1Tg + MO1-arfgef2 ZDB-PUB-190615-11; (incomplete structure) ci5Tg; y7Tg + MO1-arfgef2 ZDB-PUB-190615-11; 1 more
- arhgap18: (sprouting angiogenesis increased process quality) y1Tg + MO2-arhgap18 ZDB-PUB-141127-3; (has extra parts of type endothelial cell filopodium) y1Tg + MO2-arhgap18 ZDB-PUB-141127-3; (increased length) y1Tg + MO2-arhgap18 ZDB-PUB-141127-3; 3 more
- arhgef2b: (incomplete structure) WT + CRISPR2-arhgef2b ZDB-PUB-190615-11; (incomplete structure) WT + CRISPR1-arhgef2b ZDB-PUB-190615-11
- basp1: (morphology) basp1<zf3438/zf3438>; zn10Tg ZDB-PUB-210428-19; (decreased amount) basp1<zf3438/zf3438>; zn10Tg ZDB-PUB-210428-19
- birc2: (decreased diameter) y1Tg + MO1-birc2 ZDB-PUB-130408-27; (blood circulation absent) y1Tg + MO1-birc2 ZDB-PUB-130408-27
- birc5a: (morphology) y1Tg + MO1-birc5a + MO2-birc5a ZDB-PUB-070523-24; (morphology) y1Tg + MO1-birc5a ZDB-PUB-090330-14
- bmal1a: (shortened) y1Tg + MO1-bmal1a ZDB-PUB-120815-2
- bmper: (morphology) zf531Tg + MO4-bmper ZDB-PUB-070711-43; (morphology) zf531Tg + MO3-bmper ZDB-PUB-070711-43
- brcc3: (absent) zf531Tg + MO2-brcc3 ZDB-PUB-110602-25
- calcrla: (decreased size) zn1Tg + MO2-calcrla ZDB-PUB-080311-8; (decreased size) y1Tg + MO1-calcrla ZDB-PUB-080311-8; (decreased size) zn1Tg + MO1-calcrla ZDB-PUB-080311-8; 1 more
- cald1b: (decreased amount) WT + MO1-cald1b ZDB-PUB-081105-18; (morphology) WT + MO1-cald1b ZDB-PUB-081105-18
- cavin2a: (decreased size) y1Tg + MO1-cavin2a ZDB-PUB-170916-7; (decreased size) y1Tg + MO2-cavin2a ZDB-PUB-170916-7
- ccn1l2: (branchiness) s843Tg + MO2-ccn1l2 ZDB-PUB-190821-7; (detached from dorsal longitudinal anastomotic vessel) s843Tg + MO1-ccn1l2 ZDB-PUB-190821-7; (morphology) s843Tg + MO2-ccn1l2 ZDB-PUB-190821-7; 5 more
- ccr7: (decreased size) sd2Tg; y1Tg + MO1-ccr7 ZDB-PUB-050818-2
- cd248b: (decreased length) y1Tg + MO1-cd248b ZDB-PUB-190828-7; (shortened) y1Tg + MO1-cd248b ZDB-PUB-190828-7
- cd93: (angiogenic sprout decreased length) s843Tg + MO1-cd93 ZDB-PUB-190407-5
- cdh2: (malformed) sd2Tg; y1Tg + MO1-cdh2 ZDB-PUB-140402-21
- cdh5: (dorsal region lacks parts or has fewer parts of type endothelial cell cell junction) cdh5<ubs8/ubs8>; y1Tg ZDB-PUB-141107-3; (endothelial tip cell dissociated from intersegmental vessel vascular sprouts) cdh5<ubs8/ubs8>; s843Tg ZDB-PUB-141107-3; (cell-cell junction organization process quality) cdh5<ubs25/ubs25>; ubs1Tg ZDB-PUB-190117-8; 14 more
- cds1: (decreased length) y1Tg + MO1-cds1 ZDB-PUB-120601-4
- cds2: (decreased length) cds2<y54/y54>; y1Tg ZDB-PUB-200307-18; (decreased length) cds2<y54/y54>; y1Tg ZDB-PUB-120601-4; (malformed) cds2<cas008/cas008>; y1Tg ZDB-PUB-190911-5; 6 more
- cemip2: (decreased amount) cemip2<hu5935/hu5935> ZDB-PUB-170125-2; (decreased amount) cemip2<hu5935/hu5935>; s843Tg ZDB-PUB-170125-2; (sprouting angiogenesis decreased occurrence) cemip2<hu5935/hu5935> ZDB-PUB-170125-2; 1 more
- cep41: (lumen decreased diameter) cep41<skk1/skk1>; s843Tg ZDB-PUB-191231-25; (morphology) cep41<skk1/skk1>; s843Tg ZDB-PUB-191231-25; (morphology) s843Tg + MO1-cep41 ZDB-PUB-191231-25; 12 more
- chd7: (irregular spatial pattern) y1Tg + MO1-chd7 ZDB-PUB-120301-9
- clec14a: (angiogenic sprout decreased length) clec14a<ci15/ci15>; s843Tg ZDB-PUB-190407-5; (decreased amount) clec14a<ci15/ci15>; s843Tg ZDB-PUB-190407-5
- cltca: (morphology) s843Tg + MO1-cltca ZDB-PUB-120822-7
- cmtm4 (CKLF like MARVEL transmembrane domain containing 4): (malformed) y1Tg + MO1-cmtm4 ZDB-PUB-180814-2; (morphology) y1Tg + MO1-cmtm4 ZDB-PUB-180814-2; (malformed) y1Tg + MO2-cmtm4 ZDB-PUB-180814-2; 1 more
- coasy: (hypoplastic) sd2Tg; y1Tg + MO1-coasy ZDB-PUB-161129-5
- col5a1: (increased branchiness) zn1Tg + CRISPR3-col5a1 + CRISPR4-col5a1 ZDB-PUB-220126-1; (incomplete structure) zn1Tg + CRISPR3-col5a1 + CRISPR4-col5a1 ZDB-PUB-220126-1
- colec12: (aplastic) WT + MO2-colec12 ZDB-PUB-111027-18
- cpn1: (sprouting angiogenesis process quality) y1Tg + MO3-cpn1 ZDB-PUB-170514-3; (morphology) y1Tg + MO3-cpn1 ZDB-PUB-170514-3; (endothelial cell decreased amount) ci5Tg; y7Tg + MO3-cpn1 ZDB-PUB-170514-3; 6 more
- cttnl: (morphology) y1Tg + MO1-cttnl ZDB-PUB-110823-2; (decreased diameter) y1Tg + MO1-cttnl ZDB-PUB-110823-2
- cul2: (aplastic) s843Tg + MO1-cul2 ZDB-PUB-080331-16
- cxcl8a: (malformed) y1Tg + MO2-cxcl8a ZDB-PUB-110518-5; (morphology) i114Tg; y1Tg + MO5-cxcl8a ZDB-PUB-170624-5; (malformed) y1Tg + MO1-cxcl8a ZDB-PUB-110518-5
- cxcl8b.1: (morphology) i114Tg; y1Tg + MO1-cxcl8b.1 ZDB-PUB-170624-5
- cxcr4a: (angiogenic sprout mislocalised) s843Tg + MO8-cxcr4a ZDB-PUB-190604-15; (angiogenic sprout decreased amount) s843Tg + MO8-cxcr4a ZDB-PUB-190604-15
- dcbld2: (decreased thickness) s896Tg; y7Tg + MO3-dcbld2 ZDB-PUB-131122-20; (decreased length) s896Tg; y7Tg + MO3-dcbld2 ZDB-PUB-131122-20; (sprouting angiogenesis decreased process quality) s896Tg; y7Tg + MO3-dcbld2 ZDB-PUB-131122-20; 1 more
- ddx18: (hypoplastic) ddx18<hi1727Tg/hi1727Tg> ZDB-PUB-110613-24
- dlc: (malformed) dlc<y70/y70>; y1Tg ZDB-PUB-060412-22; (malformed) dlc<y56/y56>; y1Tg ZDB-PUB-060412-22; (malformed) y1Tg + MO5-dlc ZDB-PUB-060412-22
- dll4: (increased branchiness) hu5333Tg; y1Tg + MO4-dll4 ZDB-PUB-131029-2; (morphology) y1Tg + MO3-dll4 ZDB-PUB-070210-29; (increased branchiness) la116Tg + MO2-dll4 ZDB-PUB-160901-3; 8 more
- dnm2a: (increased branchiness) s843Tg + MO1-dnm2a ZDB-PUB-121102-35; (sprouting angiogenesis process quality) s843Tg + MO1-dnm2a ZDB-PUB-121102-35
- dre-mir-130a-1: (incomplete structure) y1Tg + MO1-dre-mir-130a-1 ZDB-PUB-171213-15; (decreased amount) y1Tg + MO1-dre-mir-130a-1 ZDB-PUB-171213-15; (morphology) y1Tg + MO1-dre-mir-130a-1 ZDB-PUB-171213-15
- dre-mir-139: (filopodium variability of count) dre-mir-139<ya302/ya302> ZDB-PUB-170330-6; (filopodium increased amount) dre-mir-139<ya302/ya302> ZDB-PUB-170330-6
- dre-mir-221: (blood vessel development arrested) la116Tg + MO1-dre-mir-221 ZDB-PUB-120223-3
- dre-mir-22a: (malformed) y1Tg + TALEN1-dre-mir-22a + TALEN2-dre-mir-22a + TALEN3-dre-mir-22a + TALEN4-dre-mir-22a ZDB-PUB-220407-3; (angiogenesis decreased process quality) y1Tg + TALEN1-dre-mir-22a + TALEN2-dre-mir-22a + TALEN3-dre-mir-22a + TALEN4-dre-mir-22a ZDB-PUB-220407-3; (angiogenesis decreased process quality) s843Tg + MO1-dre-mir-22a ZDB-PUB-220407-3; 2 more
- dre-mir-30b: (decreased branchiness) y1Tg + MO1-dre-mir-30b ZDB-PUB-130710-115
- dre-mir-30c: (decreased branchiness) y1Tg + MO1-dre-mir-30c ZDB-PUB-130710-115
- dre-mir-462: (spatial pattern) WT + MO1-dre-mir-462 ZDB-PUB-181127-30
- dre-mir-731: (spatial pattern) WT + MO1-dre-mir-731 ZDB-PUB-181127-30
- drosha: (decreased amount) s843Tg + MO2-drosha ZDB-PUB-180118-15; (truncated) s843Tg + MO2-drosha ZDB-PUB-180118-15; (truncated) s843Tg + MO1-drosha ZDB-PUB-180118-15; 5 more
- dync1li1: (angiogenesis increased occurrence) dync1li1<y151/y151> ZDB-PUB-241003-2; (angiogenic sprout mislocalised) dync1li1<y151/y151> ZDB-PUB-241003-2
- egf: (blood circulation absent) y1Tg + MO1-egf ZDB-PUB-140102-11
- egfl6: (decreased length) egfl6<zf774/zf774>; s843Tg ZDB-PUB-161027-4; (decreased length) s843Tg + MO1-egfl6 ZDB-PUB-161027-4; (endothelial cell decreased amount) y7Tg + MO1-egfl6 ZDB-PUB-161027-4; 1 more
- egfl7 (EGF like domain multiple 7): (morphology) s843Tg + MO1-egfl7 ZDB-PUB-150715-8; (morphology) s843Tg + CRISPR3-egfl7 ZDB-PUB-150715-8; (morphology) s843Tg + CRISPR2-egfl7 ZDB-PUB-150715-8
- eif2b3 (eukaryotic translation initiation factor 2B subunit gamma): (angiogenesis increased occurrence) eif2b3<ck156a/ck156a>; s843Tg ZDB-PUB-210202-2
- eif3ha: (spatial pattern) y1Tg + MO3-eif3ha ZDB-PUB-100601-7
- eif3i: (malformed) eif3i<la010697Tg/la010697Tg> ZDB-PUB-140826-15; (malformed) eif3i<la010697Tg/la010697Tg>; la116Tg ZDB-PUB-140826-15
- eif4e2: (angiogenesis decreased occurrence) s843Tg + MO1-eif4e2 ZDB-PUB-190416-1; (malformed) s843Tg + MO1-eif4e2 ZDB-PUB-190416-1
- eif4ebp3l: (branching involved in blood vessel morphogenesis increased occurrence) y1Tg/y1Tg + MO3-eif4ebp3l ZDB-PUB-220911-13; (spatial pattern) y1Tg/y1Tg + MO2-eif4ebp3l ZDB-PUB-220911-13; (spatial pattern) y1Tg/y1Tg + MO2-eif4ebp3l + MO3-eif4ebp3l ZDB-PUB-220911-13; 3 more
- elmo1: (malformed) AB + MO2-elmo1 ZDB-PUB-100518-16; (malformed) y1Tg + MO2-elmo1 ZDB-PUB-100518-16; (increased width) y1Tg + MO2-elmo1 ZDB-PUB-100518-16; 1 more
- eng: (blood circulation decreased rate of continuous process) eng<ump11/ump11>; ko05Tg; la116Tg (AB) ZDB-PUB-230602-39
- engl: (angiogenic sprout arrested) y1Tg + MO1-engl ZDB-PUB-120522-4
- ep300a: (increased branchiness) s843Tg + MO5-ep300a ZDB-PUB-210807-3; (morphology) s843Tg + MO5-ep300a ZDB-PUB-210807-3; (blood vessel mislocalised) s843Tg + MO5-ep300a ZDB-PUB-210807-3; 2 more
- ep300b: (morphology) s843Tg + MO4-ep300b ZDB-PUB-210807-3; (blood vessel mislocalised) s843Tg + MO4-ep300b ZDB-PUB-210807-3; (increased branchiness) s843Tg + MO4-ep300b ZDB-PUB-210807-3
- ephb4a: (branchiness) y1Tg + MO4-ephb4a ZDB-PUB-180616-10; (branchiness) y1Tg + MO2-ephb4a ZDB-PUB-180616-10; (increased branchiness) y1Tg + MO2-ephb4a ZDB-PUB-180616-10; 1 more
- erg (ETS transcription factor ERG): (irregular spatial pattern) la116Tg; sd2Tg + MO3-erg ZDB-PUB-081008-10
- esama: (disconnected) esama<ubs19/ubs19>; y1Tg ZDB-PUB-170308-11
- etsrp: (absent) y1Tg + MO1-etsrp + MO2-etsrp ZDB-PUB-150301-12; (sprouting angiogenesis delayed) etsrp<y11/y11>; y1Tg ZDB-PUB-150301-12; (spatial pattern) y1Tg + CRISPR1-etsrp ZDB-PUB-130410-6; 24 more
- etv5a: (morphology) y1Tg + MO6-etv5a ZDB-PUB-131112-9; (morphology) y1Tg + MO5-etv5a ZDB-PUB-131112-9
- f2r: (collapsed) s843Tg; sd2Tg + MO1-f2r ZDB-PUB-120807-40
- fam43b (family with sequence similarity 43 member B): (spatial pattern) y1Tg + MO1-fam43b ZDB-PUB-090629-15; (morphology) y1Tg + MO1-fam43b ZDB-PUB-090629-15; (spatial pattern) y1Tg + MO2-fam43b ZDB-PUB-090629-15; 1 more
- fars2: (decreased amount) y1Tg + MO1-fars2 ZDB-PUB-210922-11; (decreased length) y1Tg + MO1-fars2 ZDB-PUB-210922-11; (decreased length) y1Tg + MO2-fars2 ZDB-PUB-210922-11; 1 more
- fbxw7: (endothelial cell decreased amount) s896Tg; y7Tg + MO2-fbxw7 ZDB-PUB-120807-16; (morphology) s843Tg + MO4-fbxw7 ZDB-PUB-130405-22; (decreased length) s843Tg + MO2-fbxw7 ZDB-PUB-120807-16; 3 more
- fer: (malformed) sd2Tg; y7Tg + MO3-fer ZDB-PUB-171124-4; (endothelial cell decreased amount) y7Tg + MO3-fer ZDB-PUB-171124-4
- fermt2: (decreased thickness) s843Tg + MO1-fermt2 + MO2-fermt2 ZDB-PUB-110317-35; (decreased length) s843Tg + MO1-fermt2 + MO2-fermt2 ZDB-PUB-110317-35
- fermt3b: (non-functional) sd2Tg + MO1-fermt3b ZDB-PUB-110317-35
- fgf8a: (absent) fgf8a<ti282a/ti282a> ZDB-PUB-000104-3
- fkbpl: (malformed) y1Tg + MO1-fkbpl ZDB-PUB-150315-8; (decreased amount) y1Tg + MO1-fkbpl ZDB-PUB-150315-8; (malformed) y1Tg + MO2-fkbpl ZDB-PUB-150315-8; 1 more
- fkrp: (decreased length) y1Tg + MO3-fkrp ZDB-PUB-190809-1
- flt1 (fms related receptor tyrosine kinase 1): (dorsal region increased branchiness) flt1<ka601/+>; s843Tg ZDB-PUB-170111-3; (disorganized) y1Tg + MO3-flt1 ZDB-PUB-110518-42; (vascular sprouts increased amount) hu5333Tg; hu7135Tg + MO3-flt1 ZDB-PUB-170111-3; 9 more
- flt4: (blood vessel endothelial cell decreased amount) y7Tg + MO1-flt4 ZDB-PUB-070212-10; (angiogenesis process quality) y1Tg + MO3-flt4 ZDB-PUB-140830-2; (angiogenesis process quality) WT + MO3-flt4 ZDB-PUB-140830-2; 1 more
- fmnl3: (disorganized) y1Tg + MO1-fmnl3 ZDB-PUB-120127-6; (decreased length) y1Tg + MO1-fmnl3 ZDB-PUB-120127-6; (decreased amount) y1Tg + MO1-fmnl3 ZDB-PUB-120127-6
- foxc1a: (decreased amount) s843Tg; sd2Tg + MO2-foxc1a ZDB-PUB-081218-12
- foxf1: (morphology) y1Tg + MO1-foxf1 + MO4-tp53 ZDB-PUB-180703-5
- frzb: (branchiness) zf3509Tg + MO4-frzb ZDB-PUB-201128-5
- ftr82: (decreased length) la116Tg + MO2-ftr82 ZDB-PUB-170119-3; (morphology) la116Tg + MO2-ftr82 ZDB-PUB-170119-3; (decreased length) la116Tg + MO1-ftr82 ZDB-PUB-170119-3; 7 more
- fzd6: (decreased functionality) WT + MO1-fzd6 + MO2-fzd6 ZDB-PUB-090429-4
- gas6: (malformed) zf531Tg + MO1-gas6 ZDB-PUB-140317-16; (malformed) zf531Tg + MO2-gas6 ZDB-PUB-140317-16
- gbf1 (golgi brefeldin A resistant guanine nucleotide exchange factor 1): (blood vessel endothelial cell apoptotic) gbf1<tsu3994/tsu3994>; s843Tg ZDB-PUB-161224-23; (malformed) gbf1<tsu3994/tsu3994>; y1Tg ZDB-PUB-161224-23; (hemorrhagic) gbf1<tsu3994/tsu3994>; s843Tg; sd2Tg ZDB-PUB-161224-23
- gipc1: (truncated) gipc1<skt1/skt1>; y1Tg ZDB-PUB-190507-27; (absent) y1Tg + MO1-gipc1 ZDB-PUB-100322-11; (decreased thickness) gipc1<skt1/skt1>; y1Tg ZDB-PUB-190507-27
- gipc2: (decreased thickness) gipc2<skt3/+>; gipc2<skt4/+>; y1Tg ZDB-PUB-190507-27
- gja1b: (increased diameter) gja1b<lh10/lh10>; y1Tg ZDB-PUB-210812-7
- glo1: (structure) y1Tg + MO1-glo1 + MO4-tp53 ZDB-PUB-140806-5; (morphology) y1Tg + MO1-glo1 + MO4-tp53 ZDB-PUB-140806-5; (morphology) y1Tg + MO2-glo1 + MO4-tp53 ZDB-PUB-140806-5; 1 more
- glrx2: (malformed) y1Tg + MO1-glrx2 ZDB-PUB-140113-13
- gmfg: (malformed) y1Tg + MO1-gmfg ZDB-PUB-130131-9; (sprouting angiogenesis decreased process quality) y1Tg + MO1-gmfg ZDB-PUB-130131-9
- gna13b: (morphology) WT + MO3-gna13b ZDB-PUB-101201-39; (morphology) WT + MO2-gna13b ZDB-PUB-101201-39; (absent) WT + MO2-gna13b ZDB-PUB-101201-39
- grik5: (increased permeability) la116Tg + MO1-grik5 ZDB-PUB-190305-2
- gsk3ba: (malformed) y1Tg + MO1-gsk3ba ZDB-PUB-140728-21
- gtpbp1l: (blood vessel endothelial cell decreased amount) ci5Tg; y7Tg + MO1-gtpbp1l ZDB-PUB-221224-8; (incomplete structure) la116Tg + MO2-gtpbp1l ZDB-PUB-221224-8; (incomplete structure) la116Tg + MO1-gtpbp1l ZDB-PUB-221224-8; 2 more
- hars (histidyl-tRNA synthetase): (increased branchiness) hars<cq34/cq34>; s843Tg ZDB-PUB-180511-5
- hdac3: (decreased size) y1Tg + MO1-hdac3 ZDB-PUB-080331-6
- hdac6: (morphology) y1Tg + MO2-hdac6 ZDB-PUB-110823-2; (morphology) y1Tg + MO1-hdac6 ZDB-PUB-110823-2
- hdac9b: (malformed) y1Tg + MO3-hdac9b + MO4-tp53 ZDB-PUB-150422-15; (malformed) y1Tg + MO4-hdac9b + MO4-tp53 ZDB-PUB-150422-15
- heg1: (cell-cell junction mislocalised) s843Tg + MO1-heg1 ZDB-PUB-210813-9; (cell-cell junction assembly decreased process quality) s843Tg + MO1-heg1 ZDB-PUB-210813-9; (has fewer parts of type blood vessel endothelial cell) s843Tg + MO1-heg1 ZDB-PUB-210813-9
- hexb: (morphology) WT + MO1-hexb + MO2-hexb ZDB-PUB-090429-4
- hey2: (collapsed) hey2<m145/m145>; y1Tg ZDB-PUB-070806-19; (absent) WT + MO1-hey2 ZDB-PUB-100621-20
- hhex: (absent) hhex<s722/s722>; nz101Tg ZDB-PUB-180715-2; (absent) hhex<s722/s722>; s843Tg ZDB-PUB-180715-2; (absent) hhex<s721/s721>; nz101Tg ZDB-PUB-180715-2; 1 more
- hif1an: (angiogenic sprout increased amount) s843Tg + MO1-hif1an ZDB-PUB-141028-1
- hoxd4a: (malformed) WT + MO1-hoxd4a ZDB-PUB-200422-148
- hs6st2: (decreased amount) y1Tg + MO1-hs6st2 ZDB-PUB-070122-38; (decreased amount) sd2Tg + MO1-hs6st2 ZDB-PUB-070122-38
- hsp70l: (malformed) y1Tg + MO1-hsp70l ZDB-PUB-121127-12
- hsp90ab1: (malformed) y1Tg + MO4-hsp90ab1 ZDB-PUB-121127-12
- hspa12b: (non-functional) y1Tg + MO1-hspa12b ZDB-PUB-060921-13; (non-functional) WT + MO2-hspa12b ZDB-PUB-060921-13
- hspg2: (unlumenized) y7Tg + MO1-hspg2 ZDB-PUB-090511-20; (decreased length) y1Tg + MO1-hspg2 ZDB-PUB-080429-1; (decreased length) zn1Tg + MO1-hspg2 ZDB-PUB-080429-1; 3 more
- iars1: (increased branchiness) iars1<y68/y68>; y1Tg ZDB-PUB-160130-9
- igf2a: (sprouting angiogenesis delayed) y7Tg + MO1-igf2a + MO2-igf2a + MO4-tp53 ZDB-PUB-191026-12; (filopodium absent) y7Tg + MO1-igf2a + MO2-igf2a + MO4-tp53 ZDB-PUB-191026-12
- igf2b: (filopodium decreased amount) y7Tg + MO2-igf2b + MO3-igf2b + MO4-tp53 ZDB-PUB-191026-12; (sprouting angiogenesis disrupted) y7Tg + MO2-igf2b + MO3-igf2b + MO4-tp53 ZDB-PUB-191026-12
- igfbp7: (irregular spatial pattern) y1Tg + MO2-igfbp7 ZDB-PUB-090629-14; (irregular spatial pattern) y1Tg + MO1-igfbp7 ZDB-PUB-090629-14; (decreased length) y1Tg + MO2-igfbp7 ZDB-PUB-090629-14; 1 more
- impa2 (inositol monophosphatase 2): (sprouting angiogenesis decreased occurrence) impa2<y602>; y1Tg ZDB-PUB-200307-18
- iqsec1a: (malformed) y1Tg + MO2-iqsec1a + MO4-tp53 ZDB-PUB-140502-12; (malformed) y1Tg + MO1-iqsec1a + MO4-tp53 ZDB-PUB-140502-12
- iqsec1b: (malformed) y1Tg + MO1-iqsec1b + MO4-tp53 ZDB-PUB-140502-12; (structure) y1Tg + MO2-iqsec1b + MO4-tp53 ZDB-PUB-140502-12; (malformed) y1Tg + MO2-iqsec1b + MO4-tp53 ZDB-PUB-140502-12
- ism1: (morphology) y1Tg + MO1-ism1 ZDB-PUB-091101-30; (decreased length) zn1Tg + MO3-ism1 ZDB-PUB-180515-11; (morphology) y1Tg + MO2-ism1 ZDB-PUB-091101-30
- itga5: (vasculature development delayed) s843Tg + MO5-itga5 ZDB-PUB-130211-7; (decreased length) s843Tg + MO5-itga5 ZDB-PUB-130211-7
- itgb1a: (decreased length) s843Tg + MO1-itgb1a ZDB-PUB-161027-4
- itgb1b: (filopodium decreased amount) itgb1b<mi371/mi371>; y1Tg ZDB-PUB-180829-4; (sprouting angiogenesis disrupted) itgb1b<mi371/mi371>; y1Tg ZDB-PUB-180829-4; (filopodium decreased length) itgb1b<mi371/mi371>; y1Tg ZDB-PUB-180829-4; 1 more
- kat7b: (blood circulation decreased efficacy) s843Tg; sd2Tg + MO2-kat7b ZDB-PUB-180208-13; (blood circulation decreased efficacy) s843Tg; sd2Tg + MO3-kat7b ZDB-PUB-180208-13; (endothelial cell decreased amount) y7Tg + MO2-kat7b ZDB-PUB-180208-13; 1 more
- kctd10: (sprouting angiogenesis decreased occurrence) WT + MO2-kctd10 ZDB-PUB-140513-196; (absent) WT + MO2-kctd10 ZDB-PUB-140513-196
- kdr (kinase insert domain receptor (a type III receptor tyrosine kinase)): (decreased amount) y1Tg + MO2-kdr ZDB-PUB-121102-21; (decreased size) y1Tg + MO2-kdr ZDB-PUB-121102-21
- kdrl: (decreased amount) y1Tg + MO2-kdrl ZDB-PUB-220921-2; (decreased length) kdrl<y17/+>; y1Tg/y1Tg ZDB-PUB-130322-28; (angiogenesis process quality) y1Tg + MO5-kdrl ZDB-PUB-140830-2; 8 more
- kif11: (shortened) s843Tg + MO1-kif11 ZDB-PUB-140210-15
- kras: (aplastic) y1Tg + MO2-kras ZDB-PUB-080825-27; (aplastic) y1Tg + MO1-kras ZDB-PUB-080825-27; (disorganized) y1Tg + MO1-kras ZDB-PUB-080825-27; 2 more
- krit1: (morphology) krit1<ty219c/ty219c>; s843Tg ZDB-PUB-190910-1; (unlumenized) y1Tg + MO1-krit1 + MO2-krit1 (AB) ZDB-PUB-101018-2; (cell-cell junction assembly decreased process quality) s843Tg + MO1-krit1 ZDB-PUB-210813-9; 7 more
- lama1: (morphology) lama1<m190/m190> (AB) ZDB-PUB-051207-18
- lamb1a: (aplastic) lamb1a<m189/m189> (AB) ZDB-PUB-051207-18
- lamc1: (aplastic) lamc1<m466/m466> (AB) ZDB-PUB-020716-26; (aplastic) lamc1<m466/m466> (AB) ZDB-PUB-051207-18
- lamc3: (parachordal vessel decreased amount) sd2Tg; y1Tg + MO2-lamc3 + MO4-tp53 ZDB-PUB-180209-2; (parachordal vessel decreased amount) sd2Tg; y1Tg + CRISPR1-lamc3 ZDB-PUB-180209-2; (parachordal vessel decreased amount) sd2Tg; y1Tg + MO1-lamc3 + MO4-tp53 ZDB-PUB-180209-2
- ldb2a: (increased branchiness) zf531Tg + MO3-ldb2a + MO4-ldb2a ZDB-PUB-170928-18; (disorganized) zf531Tg + MO3-ldb2a + MO4-ldb2a ZDB-PUB-170928-18
- lmln: (decreased size) y1Tg + MO2-lmln ZDB-PUB-130309-2
- lmo2: (morphology) y1Tg + MO2-lmo2 ZDB-PUB-170805-4; (decreased amount) lmo2<zf3558/zf3558>; y171Tg; y1Tg ZDB-PUB-210801-2; (cell migration involved in sprouting angiogenesis decreased occurrence) y1Tg + MO2-lmo2 ZDB-PUB-170805-4; 2 more
- loxl2a: (blood circulation disrupted) y1Tg + MO1-loxl2a ZDB-PUB-210805-9; (morphology) y1Tg + MO1-loxl2a ZDB-PUB-210805-9; (arrested) y1Tg + MO1-loxl2a ZDB-PUB-110816-15
- lpar1: (irregular spatial pattern) y1Tg + MO1-lpar1 ZDB-PUB-080714-11
- lpar6a: (decreased functionality) WT + MO1-lpar6a + MO2-lpar6a ZDB-PUB-090429-4
- lrp1aa: (morphology) s843Tg + MO1-lrp1aa + MO4-tp53 ZDB-PUB-120718-11; (morphology) s843Tg; sd2Tg + MO1-lrp1aa ZDB-PUB-120718-11; (morphology) s843Tg + MO1-lrp1aa ZDB-PUB-120718-11; 1 more
- marcksl1b (MARCKS-like 1b): (blood vessel lumenization delayed) marcksl1b<rk24/rk24> ZDB-PUB-201120-1
- mcamb: (decreased length) la116Tg + MO3-mcamb ZDB-PUB-101101-1; (endothelial cell decreased amount) is5Tg; y7Tg + MO3-mcamb ZDB-PUB-150207-2; (aplastic) WT + MO3-mcamb ZDB-PUB-101101-1; 2 more
- meis1b: (morphology) WT + MO2-meis1b ZDB-PUB-080801-2
- mep1a.2: (aplastic) WT + MO1-mep1a.2 ZDB-PUB-100126-17
- metap2b: (morphology) y1Tg + MO1-metap2b ZDB-PUB-111011-5
- mettl3: (morphology) mettl3<hzu103/+>; y1Tg ZDB-PUB-210401-12; (decreased length) mettl3<hzu103/+>; y1Tg ZDB-PUB-210401-12; (morphology) mettl3<hzu103/+>; la116Tg ZDB-PUB-210401-12; 1 more
- mia2: (lipoprotein transport decreased process quality) mia2<mw91/mw91> ZDB-PUB-210114-16
- mia3: (lipoprotein transport decreased process quality) mia3<mw92/mw92> ZDB-PUB-210114-16
- mib1: (disorganized) mib1<ta52b/ta52b> ZDB-PUB-011010-4; (vascular sprouts mislocalised) mib1<ta52b/ta52b> ZDB-PUB-011010-4; (has extra parts of type blood vessel) mib1<ta52b/ta52b>; y1Tg ZDB-PUB-120815-2; 3 more
- min: (decreased size) min<s202/s202>; s843Tg ZDB-PUB-070614-17
- mir-ntu1: (blood vessel endothelial cell decreased amount) y7Tg + MO1-mir-ntu1 ZDB-PUB-190119-2; (positive regulation of Notch signaling pathway increased magnitude) zf3185Tg + MO1-mir-ntu1 ZDB-PUB-190119-2; (decreased length) s843Tg + MO1-mir-ntu1 ZDB-PUB-190119-2; 2 more
